# JEKO-1

Organism: Homo sapiens
Source: Harmonizome dataset Klijn et al., Nat. Biotechnol., 2015 Cell Line Gene Expression Profiles
Set type: cell line
Association: gene-cell line associations by differential expression of gene across cell lines
Measurement: gene expression by RNA-seq

High expression (1639):
GPR146, CENPM, PPIL1, NIPSNAP3B, DECR2, PYGM, KDM8, TIMM8B, LINC03124, MIR600, LOC286367, CD72, GCDH, POLE3, RPL35, PLK4, XAB2, GAR1, MRPL54, RBX1, MIR600HG, UQCR11, TIMM13, ADSL, CCDC167,
MTA2, APOBEC2, SAFB, NDUFA11, KLHDC4, XPA, GPER1, C2orf81, MND1, CUEDC2, POLDIP3, CFAP73, ARPC5L, SGF29, NKAPD1, ELF2, ZNF296, GATB, RNASEH2B, GANC, VPS51, SMDT1, SMIM45, KBTBD3, NSL1,
STAT6, POLR2E, HNRNPD, STRBP, RPUSD2, TBCK, SEPTIN6, METTL14, TSN, WDR54, THOP1, YJU2, PPFIBP2, PCBP1, SEC24B-AS1, SNU13, RBM20, ST13, SNX15, GINS2, FAM76B, GAB1, SMARCA5, CIRBP, AANAT,
MRPS18A, WIPI2, EXOSC9, SHMT2, UVRAG, AP3B1, CLEC4A, SARNP, MDS2, PARP11, ELOB, ARFGAP2, RPS15A, TMA16, SRP14, PKN3, ALKBH7, EEF1B2, CCNA2, NXT2, MED28, HIRIP3, RPL34, TEDC2, HADH,
PRIM1, RPS3, ZNF107, ZNF510, NHP2, SPATA24, PIN1, FEN1, RNF8, MEIG1, SNRPD1, PPP2R3B, TUBA8, NUDT1, CKS1B, FPGS, C22orf39, KIF22, LOC728743, ARL3, FRG1, ENDOG, SMC6, TPGS1, LOC100507306,
NADK, USP28, RITA1, NDUFS7, C16orf86, ZNF407-AS1, CCDC69, FAU, DLAT, ARL6IP4, DNPH1, MEX3C, SMARCB1, SDHD, ZBTB39, ZNF554, RASAL1, SUV39H2, QRSL1, ZW10, PILRA, PRAG1, KYAT1, ERH, PROB1,
H3-3A, LOC100507460, ZNF22-AS1, U2AF1, CENPP, UXT-AS1, LSM7, ZNF22, RBM17, CREB1, PCNA-AS1, DHFR, CIPC, SRSF7, PTRHD1, NOP53, ZSCAN21, RPLP2, CPSF4, CPNE5, ADAT3, TNFRSF13C, MIS18A, SNORA32, MED6,
BICD2, TRAPPC2L, ZNF576, SIVA1, CCDC112, RRM2, RPL13, SRSF3, C4orf46, C1orf220, PKIG, TBC1D22B, MAD2L1, MIR4680, RBM14, HIGD2A, RNF126, PSMD9, PHF5A, NOAZFP, TGIF2, ST6GALNAC4, LRP2BP, MRPL2, DDX41,
HIKESHI, CCDC22, NRF1, CMTR1, CWF19L1, POLR1C, AASDHPPT, SH3BGRL, LOC100128361, LDB3, DCAF15, MSL3, NUBP1, TRA2B, CNFN, RAPGEF1, IDH3B, MIR3917, EXOSC5, C2orf68, SLC68A1, MCM3, NOC4L, DCTN2, SYCE2,
FAM53B, IMP4, CIAPIN1, H2BC15, CDK9, CWC15, LAMTOR5, RNGTT, CPSF3, H2BC8, ZNF592, RRP7A, FAM76A, NFKBIE, OARD1, SNX25, LOC100506302, NSUN6, RANBP3, RPGRIP1, LOC285074, RAN, SEC61B, NSMCE1, HMGB1,
CCDC74A, SHLD1, CLPP, RAD51, DGUOK, LIPE, RPLP1, ZNF775, MYBL2, JAZF1, RALGPS2, CDKN2AIP, MID1IP1, MIR3940, NPPA, SNORA7A, NOSIP, FBXW9, ZCCHC3, JPX, FDXACB1, UBL5, USP39, TMEM131L, TSTD2,
SWSAP1, CCDC61, CDK4, RB1, TTC21A, ZCCHC10, CCDC12, PDCD4, EEFSEC, LOC100132352, GTF2F1, CAMKMT, OSGEP, HMGA1P8, UXT, SNRPG, LOC100652758, TMEM126B, METTL1, MARCHF9, NAA15, GEMIN7, ESR2, ZNF519, PLEKHJ1,
TRMO, KCNK7, BBIP1, EIF3F, LHPP, TRIR, TFIP11, RANBP1, RNFT2, BYSL, PSMB10, COX4I1, MED27, RMI2, RFC2, EXOSC1, NFKBID, H3C10, MPND, NDUFB8, POLA2, HMGB2, CCT7, ANAPC10, H2AC17,
MRPL23, ATP6V1E2, NIFK, H2AC13, PIH1D2, INTS12, H3C2, PRMT9, RNASEH2C, ZNF653, RBM38, RAB4B-EGLN2, FAM204A, DOK3, TMEM217, RNF41, AOX2P, TMEM186, GLI1, ANKRD49, PSME3IP1, THOC6, SETDB2, PPP5C, REPIN1,
WEE1, LOC100506746, CCDC191, DDX54, TAF8, CUTC, GGA2, MCUB, RPS4X, ABI1, NACA, MAP4K2, SNORA26, MPV17L2, OIP5, NIFK-AS1, SERHL2, RBM4B, LINC01004, CBR4, PMS2P1, GABPA, FARSA, EGLN2, GEN1,
SRRM5, PPP6C, WDR74, RFXAP, TRAPPC6A, ORC6, PSMD13, SPOUT1, RPIA, PTPN18, STARD7, LINC01061, SNORD25, LOC100288637, PPIL3, GALT, EHMT1, TDP1, PLRG1, LOC100291105, SNORA25, ZNF428, COQ7, ZSCAN2, CDCA4,
ZHX2, RPL10A, MED4, RNASEH2A, SOWAHD, PPP1R9B, CORT, TUBB4A, UBE2D2, LOC100507599, GPANK1, TMEM126A, UBE2D3, VPS4A, USF1, SPDYE3, NCBP1, GON7, POLR2D, PLCL2, FAM86B3P, NFATC1, PRR14, DNAJC8, TFEB,
PDCL, CDT1, RAB30-DT, PCIF1, ALDH5A1, MAP3K1, LINC00999, DIABLO, MARCHF1, ZNF212, SLIRP-OT1, PRR19, STARD7-AS1, TRMT10B, NDUFS3, RWDD4, MYADML2, ASPHD2, SLC25A4, SGTA, PTMA, MRPL20, ZNF439, RSRC2, SF1,
SH3TC1, PRPF19, C9orf43, PDLIM1, POU2F2, RPS28, BACH2, CNPY3, RPS15, H2AC15, H4C3, SAMD1, H2BC7, H2BC6, ATP6V1G1, NDUFA2, PSPC1, TCF3, GEMIN8, ATP5MJ, POLD2, ZNG1B, CDC26, SSBP1, SNRPE,
SMARCD1, UHRF1, TMEM225B, GDF11, NDUFA7, RSL1D1, ANP32A, RHOBTB2, ENKD1, ATP5PO, HNRNPA1L2, DCTPP1, NAF1, SNAI3-AS1, SNRNP35, CSTF2T, TSFM, RPL6, SAXO2, SCAF4, MT-TM, FGD3, MICOS13, RNPS1, MRPL46,
RSBN1L, LOC100133315, CLEC16A, MCM7, EIF2B4, MCM2, LOC400099, FAM53A, CSRP2, SMIM14, IDI2, ADO, SIGLEC10, GPR75-ASB3, CEP63, POLR3H, RCBTB1, SNRPD2, MZT2A, GNRHR2, TRIM52-AS1, LOC554249, PITPNM2, STAC3, H2BC11,
LOC100506844, RPS3A, CORO1A, RPS24, SPATC1L, RPS23, TLR9, SH3BP5, H2BC12, RPL31, N4BP3, BTBD18, AIP, RNF34, PRDM15, NACA2, POC5, PIK3AP1, KAT5, SERHL, ARMH1, MORC2-AS1, BTF3, ISCA2, ASB3,
PPIA, CYFIP2, CTCF, PDCD7, PDE6G, SCLT1, SNORA1, ZNF709, ZNF195, ZNF213-AS1, PTGES3, NDUFA6, LOC90784, PPP4C, COQ10A, FES, MFAP1, ATP5PB, GSTCD, RBM18, ELAVL1, GATD3, PHF14, SSBP2, RPL9,
ACP1, SHOC2, QARS, RMI1, SP4, HSD17B10, RNF138, CACTIN-AS1, TEX10, RPL7L1, PCBP1-AS1, KDM2B, SRSF10, H2AC6, C15orf40, PARG, ZBTB3, MRPS14, GMNN, STARD9, SAAL1, UBXN1, ZCCHC7, SLC71A3P, THUMPD2,
PRMT6, SF3A3, MCRS1, PSTK, ATP2B1-AS1, PPM1K, LINC00115, GDF9, ACSF3, HDGFL2, P2RX5, EIF1B-AS1, TAS1R3, HIRA, HMG20A, RBM15, CCND1, PRMT7, TBC1D1, REM2, LOC100507670, SERF2-C15ORF63, BCL7A, GATC, LYRM1,
H2BC13, INO80C, STK32C, JADE1, LINC01023, BLOC1S4, C6orf89, EXO1, DHPS, PANK1, ABCA11P, TVP23A, SGSM3, ACSS1, RPL36, SNRPB, CLNS1A, LOC100508408, NTPCR, DCUN1D2, H2AC11, ANKRD16, MIR1244-1, TBX21, FAIM,
POLM, NOTCH4, ABRAXAS2, CFAP68, SECISBP2, NLRC5, SH2B2, MED20, NUDCD2, PEX11G, FKBP5, ZBTB26, LDAH, ZRSR2, DAZAP1, LINC00847, SOS1-IT1, FBXL15, ITFG2, AVIL, PLEKHG1, TWNK, NOL8, ACO2, ZNF512,
NSUN5, GM2A, CHN2, HMGN2, RPP25L, SF3A2, CD74, NTHL1, LOC143188, SAE1, DPF2, PIM1, RPS14, BOLA2, RMND5A, ARHGAP9, LOC100289092, MRPL14, TBL3, FGF7P3, SPEN-AS1, ARHGAP19, MZT2B, PARD6A, DCK,
SIRT4, FOXP3, KPTN, ARL2-SNX15, RBM14-RBM4, XRCC3, SMU1, PKNOX1, ZNF143, MRPL53, DTNBP1, CDC45, MIR573, MIR564, SCOC-AS1, CLHC1, TERF2, SLC25A18, PRPF4, FOXP1, TRIM72, XRCC6, FBXO10, SWAP70, CD83,
JADE3, H2BC17, LOC646999, PSMC3, TP53RK, SGPP1, RAB11B-AS1, STX10, ANAPC15, GALK1, STX7, CCNF, LCMT2, LOC100506990, KLRG1, CDADC1, MT-TN, CYP2R1, RELB, RFC3, SLC2A5, RPS13, NELFA, ATP6V1G2, PAFAH1B3,
TAPT1, PMCH, BCAS4, NUFIP1, FBXO11, NDUFS6, CNOT8, MARF1, ABCE1, ACSBG2, CHADL, SERF2, H3C4, ATP23, GCNT1, SLC25A30, RBM8A, RPL7A, UBL7, WDR77, EP300, MIR17HG, C12orf43, LOC100128164, PABPN1,
DTD1, EIF3G, MRPS27, OIP5-AS1, SNORD68, ARL14EP, TBC1D24, B9D2, TAF1D, NDUFC1, PTCH1, HPF1, ZNF3, LSM6, CNPPD1, ZBTB32, BUB3, CD79A, MARS1, KMT2E-AS1, SNORD6, ZNF169, PIK3CD, ELP6, MOB2,
PSMA4, FCHO1, MIR1292, ALG13, FIS1, RNF5, CDCA7L, STK11, LOC100288842, CDK5RAP1, PSMB7, SBF2-AS1, COA5, CTBP1-AS, AGAP2, ING2, ANKRD44, LOC374443, CXCR5, NSMCE3, MAP2K7, RIOX1, FBXO15, SHLD2, TBC1D10C,
OSBPL11, MX2, RHBDD1, MRPL4, PDCL3, THAP7-AS1, ZBTB17, LOC100288798, MTHFSD, PMVK, RPS7, CSK, AIMP1, ING4, DANCR, MIR943, GTF3C2, RPL21, C2orf42, HLA-DMA, DCP1B, ANP32B, CARM1, CKS2, VRK1,
NFYA, EEF2, CENPH, DGCR6L, CXXC1, H2AC12, SMG1P1, SCARNA2, H2AC7, PLCG2, APRT, RPS6KB2, PAAF1, PCP2, ACTR3C, NDUFA8, LRIF1, H2BC5, CFDP1, PPID, FBXW4P1, ASF1B, FBXO41, LINC01560, HELQ,
RPP30, OGFOD2, INTS4, C6orf52, PSTPIP1, MRPS16, TYW1B, MPLKIP, ZNF511, HNRNPM, DMXL2, BCL2L2-PABPN1, RNF5P1, CCDC90B, CACTIN, MTHFD2L, NRIP2, SNX32, MBD3, TMEM268, LYL1, NUDC, SNRPA, ENO3, PHB2,
CDCA5, SLC2A6, PPP2R2D, NAT10, ZNF821, KCNN1, MICOS10, ACRBP, SIPA1, ZC3H4, AKIRIN2, GTF3C2-AS1, DMAC2, HDAC9, FAM24B-CUZD1, LCT, LOC100127974, LEKR1, DCUN1D5, MTCH1, DUSP2, CINP, STX18, EEF1G, TATDN3,
WDR38, SFT2D3, DDX20, NDUFA13, SMAD4, ZNF786, NREP, WDR43, HDIP1, TSSC4, GPBP1, NAP1L4, GDI2, MIR4707, MTRNR2L8, BCKDHA, APEX1, RILPL2, COXFA4, LOC100506127, HLA-DMB, PAPSS1, OTUB1, SLC25A17, NAPA-AS1,
CPSF7, NIF3L1, NABP2, ZNF273, HNRNPF, CYBA, UBE2E1, GCSAM, UPF3A, SAP18, ALKBH1, CENPS-CORT, LRTOMT, COX5A, ZRANB3, CDCA7, H4C8, LOC100506473, H4C16, ABRAXAS1, ARHGAP17, WFDC21P, NEK2, FAM107B, AP4M1,
RASSF3, CMA1, HEATR4, USP10, EBLN3P, ATP5MF-PTCD1, JMJD1C, DDX28, MIF4GD, CD27, KNOP1, MYBPC3, DDX10, FCMR, CBLL1, PTPN6, UFSP2, COMMD3, IDH2, GKAP1, MYBPC2, EIF4A3, SAP30, TUT1, SCARNA9,
SH2D2A, NXPH4, DQX1, SYCE1L, SNORA52, HLA-DOB, MATR3, RTN4IP1, ATP6V0D1, HNRNPR, STK4, MBD6, FAM149B1, LRCH4, CCNB2, RAD52, ADPRHL1, MRPL1, DOHH, POLH, KMO, PRPF6, DNAAF10, THSD1P1, LOC283788,
SNORD73A, COXFA4L2, NR6A1, FDX1, PPP1CA, ACBD6, PCED1B, FXN, DDX50, CDC23, LRRC61, MIR4721, WDR76, BEND3, NAIP, THAP11, CNOT7, MIR3661, HLA-L, HADHA, CEPT1, WEE2-AS1, LOC100506248, ECSIT, BLM,
UROS, ZNF92, LOC389247, MT-TA, LEMD3, SIAH1, PRDM2, ADORA2A, CAB39L, SNORD97, SIRT1, INPP5J, NCAPH, CBX3P2, HCG11, TKTL1, CNTRL, IFI16, AHCY, FP6628, LOC100505932, POLD1, LOC100505942, CRTC3, HVCN1,
ARHGAP30, USPL1, KREMEN2, CENPU, RPL22, USP3-AS1, SIRT6, EIPR1, P2RY11, ZNF672, MRPL22, CTU2, MRPS6, RASSF2, WDR31, ACYP2, GNB1L, TACC3, SIKE1, PAOX, ST6GALNAC6, PPP2R3C, ZNF138, WAS, LONP1,
MCM6, RRP8, TBC1D7, TTF1, CEP44, FAM193A, LLPH, PCNA, CFAP97, SMARCA5-AS1, LOC440600, EPB41, FAHD2B, MRPL11, STAR, ZCCHC4, ARHGAP45, PHACTR1, ZC3HC1, MAP4K1, PINX1, GABPB1-AS1, VDAC2, EXOSC8, BLOC1S1,
ZFP1, MTMR14, DNMT3A, LOC100132731, HSDL2-AS1, CDKN1C, MIR4751, MAP2K5, ZNRD2-DT, ZNF669, ZNF789, PPAN-P2RY11, ING1, MAD2L1BP, BCCIP, GTF3C5, LOC645513, MFHAS1, LAP3, NOP14, MTRFR, LOC100506562, DNAH11, PPP2R5D, CTBP1,
NOLC1, SEPTIN1, UPF2, SNORA75, RIPOR1, PUS1, C15orf61, PMF1-BGLAP, THUMPD1, LOC100506551, RGS19, NLRC4, ACD, MTMR1, H1-2, COQ4, SNORD15B, MIR1227, EPC1, LINC00938, ATM, ASPRV1, FUS, LOC100507577, NFX1,
KLHDC3, C16orf95, NPM3, AMN, LYRM7, TRAPPC2, SPINDOC, SEMA4D, MRPS18C, APLF, PRPF38B, RPS2, TAF5, SNW1, TIGD4, SET, PEX16, BLOC1S1-RDH5, MEF2B, PXMP2, NDUFB10, CARHSP1, BORCS8-MEF2B, MRPS11, THAP12,
SDHAF3, SHKBP1, ZNF101, RACK1, EPM2A, SNX29, CSNK2A1, TMEM183A, LONRF1, TMEM18, RPP25, RPP38-DT, TTC12, SLC7A5P1, LSM5, GTF2IRD2P1, COMMD3-BMI1, CDKL3, DLEU2, DEPDC5, KARS1, HASPIN, RCCD1, THAP9, APTR,
MTX1, CTDSP2, MIR3198-2, CAAP1, CCDC28B, IK, LOC100129931, UBXN11, EIF2S3, ZNRD2, ODC1, UCP2, RAB4B, TRAF3, THAP7, PPP1R35, SNRPA1, ESD, MRE11, FIP1L1, AKT2, ADORA2A-AS1, SRSF9, TLE5, PNMA2,
MED18, INTS7, GTF3A, NAIF1, CHCHD2, RPS9, SSNA1, NPIPA5, TMEM160, HDAC5, LOC389765, ABHD18, PIK3C2B, PPAN, COMMD1, BDH2, RNF20, SNORA41, CCS, KHDRBS1, FADS3, LINC00926, IMP3, IRF2BP1, CHCHD1,
TWF2, CABLES2, PDE4A, PARP16, ILF2, GMEB1, FAM184B, RNASEH1-DT, ATP5MF, ZNF23, GTF2A2, RAD51B, MRPS10, PNPLA8, FEM1A, ATP5F1B, KANSL2, SLC2A4, MATK, DARS1, SNRNP40, APOM, PRDX2, BMI1, INIP,
LOC100505564, RABEPK, ARRB2, CTNNBL1, FUZ, RPPH1, TMPRSS9, ATXN7L1, COP1, RBM4, RBFOX3, AGAP5, RASA4CP, SUFU, C19orf38, ZNF235, RPS19, LOC100130856, CATSPERD, SNHG8, PUS10, TGFBR1, ZNF10, RAD9A, MTRF1,
MMS19, SNORD56, CXXC5, BRD7, CLMN, LINC00910, HAUS1, RAVER1, PELI2, PMF1, LOC285819, TBCC, FBXO4, UBE2G1, MGME1, FOXO1, YWHAEP1, IQCH-AS1, NEMP1, LOC646214, NUP93, FLJ41757, TMEM81, KLLN, EIF2B1,
ZNF2, NIPA2, GRK4, MTRNR2L1, NPPA-AS1, AMDHD2, NUDT17, PIN4, RCOR2, PDAP1, H2BC21, MED11, ATF5, MIR93, RNF144B, MRM1, TIAL1, PRKX, H2BC18, CCDC9, PAICS, KIF5A, SUV39H1, PPP5D1P, DNAJC9-AS1,
PAXIP1-AS2, PDCD4-AS1, E2F2, CCDC102A, AKNA, PTPRCAP, LRRC47, GAB3, MIS18BP1, TIMELESS, FAM216A, MRPL36, ESCO1, MRPL40, LINC01128, FBXL12, ALKBH8, RPL11, SNORD59A, SCAI, TAPT1-AS1, KMT2E, AFG2A, MRPL16, LOC100134822,
TAF6L, PFKFB1, ARID5A, GNPAT, ZKSCAN2, ELAC1, GPKOW, TCF4, ELOF1, MCM5, ELF1, CFAP20, ELL3, MAZ, MIR1282, EGR2, DTL, LIMD1-AS1, UBR7, ADNP, THG1L, CD37, IST1, RIOK2, SNORA69,
PARGP1, MEN1, NFATC4, FAM81A, CYTH1, LIPT2, LINC00526, TIMM8A, BCOR, SLC25A6, TIMM17B, RPL27A, MDM4, PGGT1B, PPP2R5C, BORCS7, LOC100652897, SMG1P3, DCP2, POLG, HPS4, TNRC6B, NAA16, ZNF557, PDXP,
FRAT1, DEPP1, MRFAP1, STEEP1, LYN, SETMAR, ZNF777, RAG1, ZNF37BP, CEP126, RBM26, MDP1, LOC100289511, MPV17, RPS18, CARF, ZNF124, ALKBH2, LOC284600, IARS1, CENPS, ALKBH4, KBTBD4, SMG1P7, UBAC2-AS1,
LRRC57, TCF12, HNRNPH3, LRRC56, MARK4, LRRC27, RRP7BP, NARS2, E2F1, CARMIL3, CDC25A, CRY2, GRK2, LOC100506321, TREX1, SNORD59B, EVL, SNORA24, NUTF2, KDM4B, SP140, COPS7B, HNRNPA0, MRTO4, LIMD2,
MRPL48, INTS11, CTDP1, VPS37D, MRTFA, CIDEB, LOC642423, WDR83, RENBP, INTS15, CACNB2, LOC100506922, C10orf88, C10orf95, LPXN, RNF113A, NFYB, ZNF414, STMN1, SNAP29, CLMB, PATL2, TOP1, RUMY4, ARHGAP11B,
TCEANC, HCLS1, MIR611, CEND1, GOLGA2P7, SCARNA17, ZNF33A, SOD1, SLC9B2, ZC3H12B, BRCA2, CDC123, ZBTB1, SMPD3, TMEM200B, RPL37A, KBTBD8, NAB2, GABPB1, COX18, PARK7, ACADM, GATM, ANGPTL6, CIAO1,
TIMM44, PTPN7, IGF2BP3, MRPL50, STARD4-AS1, CCDC81, ATP5PF, GZF1, STOML2, MRRF, SYVN1, MIR4685, BLOC1S5, GMIP, CSKMT, MT-TQ, NHLRC4, LOC440300, TZMP1, SATL1, GLRX5, OAZ3, WDR18, TIFA, BKGD,
FIBP, APBA3, FLJ21408, MTHFD1, METTL21A, CWF19L2, RCHY1, PAN3, LOC100507217, CRKL, MIR1279, MT-TV, RAD51C, MAEA, LOC256880, GRPEL1, ANAPC2, SS18L2, UQCC6, ZEB1-AS1, CEP57, SH2D3C, MYLK3, TXNL4B, MYL6B,
STX1B, NTMT1, INTS5, ZNHIT2, RPS10, SLC25A53, PSMB9, NACA4P, MCTP1, KIF27, RBBP4, FANCF, ZNF398, CUL3, DUT, ATP2A1, TRMT2A, URM1, DBP, HDAC3, HDHD2, SUPV3L1, LAMA2, TMOD1, C21orf58,
ERCC6L2-AS1, EXOSC3, ZNF106, ANP32AP1, DDIAS, RFX5, TEDC1, LOC100505771, PTGER4, AGBL5, LOC100133331, MCTS2, ARRDC1-AS1, FAN1
